Organism: Homo sapiens
Source: Gene Ontology annotations
Aspect: biological process
Evidence codes: IDA direct assay; IEA electronic annotation

Genes annotated directly (3):
- LTBP1: involved in, IDA PMID:2022183
- ITGAV (integrin subunit alpha V): involved in, IEA
- ITGB6 (integrin subunit beta 6): involved in, IEA

Further genes annotated to more specific terms (7):
- IL13RA2 (interleukin 13 receptor subunit alpha 2)
- CHI3L1 (chitinase 3 like 1)
- TMEM219 (transmembrane protein 219)
- COL3A1 (collagen type III alpha 1 chain)
- FOSL2 (FOS like 2, AP-1 transcription factor subunit)
- JUN (Jun proto-oncogene, AP-1 transcription factor subunit)
- IL13 (interleukin 13)

GO term: transforming growth factor beta production
The appearance of any member of the transforming growth factor-beta family of cytokines due to biosynthesis or secretion following a cellular stimulus, resulting in an increase in its intracellular or extracellular levels. Transforming growth factor-beta family members include TGF-B1, TGF-B2, and TGF-B3.
Identifier: GO:0071604
Synonyms: TGF-B production; TGF-beta production; TGFb production; TGFbeta production; transforming growth factor-beta production
Parent terms: is a cytokine production
Child terms with annotated genes: transforming growth factor beta1 production (7)
